Disease: Abnormal granulation tissue
Species: Homo sapiens
Database: DisGeNET, all sources
UMLS: C0263634
Class: Sign or Symptom

Score below 0.1, mostly text-mined (6):
- FGF2 (fibroblast growth factor 2)
- GUSB (glucuronidase beta)
- IL10 (interleukin 10)
- SPP1 (secreted phosphoprotein 1)
- VEGFA (vascular endothelial growth factor A)
- PDGFC (platelet derived growth factor C)
